Organism: Mus musculus
Source: Alliance of Genome Resources disease annotations
Evidence codes: IEA electronic annotation

Associated genes (66):
- Ace2 (angiotensin converting enzyme 2): implicated via orthology, IEA based on Ace2 (Rno)
- Adamts13 (ADAM metallopeptidase with thrombospondin type 1 motif 13): implicated via orthology, IEA based on Adamts13 (Rno)
- Apoh (apolipoprotein H): implicated via orthology, IEA based on Apoh (Rno)
- C5ar1 (complement component 5a receptor 1): implicated via orthology, IEA based on C5ar1 (Rno)
- Ccl12 (C-C motif chemokine ligand 12): marker via orthology, IEA based on CCL2 (Hsa)
- Ccl2 (C-C motif chemokine ligand 2): marker via orthology, IEA based on CCL2 (Hsa), Ccl2 (Rno)
- Cd40lg (CD40 ligand): marker via orthology, IEA based on CD40LG (Hsa) | implicated via orthology, IEA based on Cd40lg (Rno)
- Comt (catechol-O-methyltransferase): implicated via orthology, IEA based on COMT (Hsa)
- Cxcl5 (C-X-C motif chemokine ligand 5): marker via orthology, IEA based on Cxcl6 (Rno)
- F11 (coagulation factor XI): implicated via orthology, IEA based on F11 (Hsa)
- F12 (coagulation factor XII (Hageman factor)): implicated via orthology, IEA based on F12 (Hsa)
- F13a1 (coagulation factor XIII, A1 subunit): implicated via orthology, IEA based on F13A1 (Hsa)
- F2 (coagulation factor II): marker via orthology, IEA based on F2 (Rno) | implicated via orthology, IEA based on F2 (Hsa), F2 (Rno)
- F3 (coagulation factor III, tissue factor): marker via orthology, IEA based on F3 (Hsa), F3 (Rno)
- F5 (coagulation factor V): implicated via orthology, IEA based on F5 (Hsa)
- F7 (coagulation factor VII): implicated via orthology, IEA based on F7 (Hsa), F7 (Rno)
- F8 (coagulation factor VIII): implicated via orthology, IEA based on F8 (Hsa)
- Fcgr2b (Fc receptor, IgG, low affinity IIb): implicated via orthology, IEA based on FCGR2A (Hsa)
- Fcgr3 (Fc receptor, IgG, low affinity III): implicated via orthology, IEA based on FCGR2A (Hsa)
- Fga (fibrinogen alpha chain): implicated via orthology, IEA based on FGA (Hsa) | marker via orthology, IEA based on Fga (Rno)
- Fgb (fibrinogen beta chain): implicated via orthology, IEA based on FGB (Hsa)
- Fn1 (fibronectin 1): implicated via orthology, IEA based on Fn1 (Rno)
- Gp6 (glycoprotein 6 platelet): implicated via orthology, IEA based on Gp6 (Rno) | marker via orthology, IEA based on GP6 (Hsa)
- Gsn (gelsolin): implicated via orthology, IEA based on GSN (Hsa)
- Habp2 (hyaluronic acid binding protein 2): implicated via orthology, IEA based on HABP2 (Hsa)
- Hif1a (hypoxia inducible factor 1, alpha subunit): marker via orthology, IEA based on Hif1a (Rno)
- Hp (haptoglobin): marker via orthology, IEA based on HP (Hsa)
- Hrg (histidine-rich glycoprotein): implicated via orthology, IEA based on HRG (Hsa)
- Il10 (interleukin 10): implicated via orthology, IEA based on IL10 (Hsa)
- Il18 (interleukin 18): marker via orthology, IEA based on Il18 (Rno)
- Il1a (interleukin 1 alpha): marker via orthology, IEA based on Il1a (Rno)
- Il1b (interleukin 1 beta): marker via orthology, IEA based on Il1b (Rno)
- Il1rn (interleukin 1 receptor antagonist): implicated via orthology, IEA based on IL1RN (Hsa)
- Il6 (interleukin 6): marker via orthology, IEA based on Il6 (Rno)
- Itga2 (integrin alpha 2): implicated via orthology, IEA based on ITGA2 (Hsa)
- Itgam (integrin alpha M): marker via orthology, IEA based on ITGAM (Hsa)
- Itgb3 (integrin beta 3): implicated via orthology, IEA based on ITGB3 (Hsa)
- Jak2 (Janus kinase 2): implicated via orthology, IEA based on JAK2 (Hsa), Jak2 (Rno)
- Mbl2 (mannose-binding lectin (protein C) 2): implicated via orthology, IEA based on MBL2 (Hsa)
- Mmp1a (matrix metallopeptidase 1a (interstitial collagenase)): implicated via orthology, IEA based on MMP1 (Hsa)
- Mmp1b (matrix metallopeptidase 1b (interstitial collagenase)): implicated via orthology, IEA based on MMP1 (Hsa)
- Mmp2 (matrix metallopeptidase 2): implicated via orthology, IEA based on Mmp2 (Rno)
- Mmp3 (matrix metallopeptidase 3): marker via orthology, IEA based on Mmp3 (Rno) | implicated via orthology, IEA based on MMP3 (Hsa)
- Mmp9 (matrix metallopeptidase 9): marker via orthology, IEA based on Mmp9 (Rno) | implicated via orthology, IEA based on MMP9 (Hsa)
- Mthfr (methylenetetrahydrofolate reductase): implicated via orthology, IEA based on MTHFR (Hsa)
- Nos3 (nitric oxide synthase 3, endothelial cell): implicated via orthology, IEA based on NOS3 (Hsa)
- P2ry12 (purinergic receptor P2Y, G-protein coupled 12): implicated via orthology, IEA based on P2ry12 (Rno)
- Pecam1 (platelet/endothelial cell adhesion molecule 1): implicated via orthology, IEA based on PECAM1 (Hsa)
- Pf4 (platelet factor 4): marker via orthology, IEA based on PF4 (Hsa)
- Pik3cb (phosphatidylinositol-4,5-bisphosphate 3-kinase catalytic subunit beta): implicated via orthology, IEA based on Pik3cb (Rno)
- Plat (plasminogen activator, tissue): implicated via orthology, IEA based on PLAT (Hsa)
- Plau (plasminogen activator, urokinase): marker via orthology, IEA based on Plau (Rno)
- Ppbp (pro-platelet basic protein): marker via orthology, IEA based on PPBP (Hsa)
- Proc (protein C): implicated via orthology, IEA based on PROC (Hsa)
- Pros1 (protein S (alpha)): implicated via orthology, IEA based on PROS1 (Hsa)
- Serpina5 (serine (or cysteine) peptidase inhibitor, clade A, member 5): marker via orthology, IEA based on SERPINA5 (Hsa)
- Serpinc1 (serine (or cysteine) peptidase inhibitor, clade C (antithrombin), member 1): implicated via orthology, IEA based on SERPINC1 (Hsa), Serpinc1 (Rno)
- Serpine1 (serine (or cysteine) peptidase inhibitor, clade E, member 1): implicated via orthology, IEA based on SERPINE1 (Hsa) | marker via orthology, IEA based on SERPINE1 (Hsa), Serpine1 (Rno)
- Serpinf1 (serine (or cysteine) peptidase inhibitor, clade F, member 1): implicated via orthology, IEA based on SERPINF1 (Hsa)
- Tbxa2r (thromboxane A2 receptor): implicated via orthology, IEA based on Tbxa2r (Rno)
- Tbxas1 (thromboxane A synthase 1, platelet): implicated via orthology, IEA based on Tbxas1 (Rno)
- Tfpi (tissue factor pathway inhibitor): implicated via orthology, IEA based on TFPI (Hsa)
- Vcam1 (vascular cell adhesion molecule 1): marker via orthology, IEA based on Vcam1 (Rno)
- Vtn (vitronectin): implicated via orthology, IEA based on VTN (Hsa)
- Vwf (Von Willebrand factor): implicated via orthology, IEA based on Vwf (Rno)
- Xdh (xanthine dehydrogenase): implicated via orthology, IEA based on Xdh (Rno)

Further genes annotated to more specific terms (31):
- Apoa1 (apolipoprotein A-I)
- Aqp1 (aquaporin 1)
- Aqp4 (aquaporin 4)
- Crp (C-reactive protein, pentraxin-related)
- Fgf2 (fibroblast growth factor 2)
- Gpx3 (glutathione peroxidase 3)
- H2-D1 (histocompatibility 2, D region locus 1)
- H2-K1 (histocompatibility 2, K1, K region)
- H2-L (histocompatibility 2, D region locus L)
- H2-M10.1 (histocompatibility 2, M region locus 10.1)
- H2-M10.2 (histocompatibility 2, M region locus 10.2)
- H2-M10.4 (histocompatibility 2, M region locus 10.4)
- H2-M2 (histocompatibility 2, M region locus 2)
- H2-M3 (histocompatibility 2, M region locus 3)
- H2-Q1 (histocompatibility 2, Q region locus 1)
- H2-Q10 (histocompatibility 2, Q region locus 10)
- H2-Q2 (histocompatibility 2, Q region locus 2)
- H2-Q4 (histocompatibility 2, Q region locus 4)
- H2-Q6 (histocompatibility 2, Q region locus 6)
- H2-Q7 (histocompatibility 2, Q region locus 7)
- H2-Q8 (histocompatibility 2, Q region locus 8)
- H2-T23 (histocompatibility 2, T region locus 23)
- Igf1r (insulin-like growth factor I receptor)
- Kcnj10 (potassium inwardly-rectifying channel, subfamily J, member 10)
- Kl (klotho)
- Nrp1 (neuropilin 1)
- Pon1 (paraoxonase 1)
- Serpind1 (serine (or cysteine) peptidase inhibitor, clade D, member 1)
- Thbd (thrombomodulin)
- Vegfa (vascular endothelial growth factor A)
- Vegfb (vascular endothelial growth factor B)

Disease: thrombosis
A vascular disease caused by the formation of a blood clot inside a blood vessel, obstructing the flow of blood through the circulatory system.
Identifier: DOID:0060903
Synonyms: Blood Clot; Blood Clots; Thromboses; Thrombus
Parent terms: is a vascular disease; is a Embolism and Thrombosis
Child terms with annotated genes: heparin cofactor II deficiency (1); coronary thrombosis (1); Venous Thrombosis (38); Intracranial Embolism and Thrombosis (4)
